Organism: Sus scrofa
Source: Gene Ontology annotations
Aspect: biological process
Evidence codes: IBA biological aspect of ancestor; IEA electronic annotation

Genes annotated directly (3):
- MMUT (methylmalonyl-CoA mutase): involved in, IBA
- NUDT7 (nudix hydrolase 7): involved in, IEA
- NUDT8 (nudix hydrolase 8): involved in, IEA

GO term: propionyl-CoA catabolic process
The chemical reactions and pathways resulting in the breakdown of propionyl-CoA.
Identifier: GO:1902859
Synonyms: propionyl-CoA breakdown; propionyl-CoA catabolism; propionyl-CoA degradation
Parent terms: is a fatty-acyl-CoA catabolic process; is a propionyl-CoA metabolic process
